Gene set: baicalein TTD 00002293
Species: Homo sapiens
Database: Enrichr library DSigDB
Set type: genes related to a drug: targets, kinase assay hits, perturbation signatures and literature links
Resource: http://tanlab.ucdenver.edu/DSigDB/DSigDBv1.0/

Genes (44):
THRB, NR0B1, HPGD, PSIP1, XDH, RIN1, TNF, MGAM, SELL, L3MBTL1, TRA, TDP1, PLA2G7, KDM4E, CYP2C19, CASP6, SMARCA2, HSD17B10, EGLN1, FEN1, TP53, GLO1, AKR1C4, CYP3A4, CYP1A2,
ALOX5, MAPT, GPR35, GAPDH, NR3C1, APEX1, PREP, POLK, ABL1, POLH, RECQL, ALDH1A1, NR5A1, CYP2D6, ALOX15, BLM, CYP2C9, SELP, HIF1AN
